Transcription factor: ZNF184 (zinc finger protein 184)
Species: Homo sapiens
Database: TFLink, small- and large-scale evidence

Targets (1218):
SLC2A1, TBL1X, PSMD4, NF1, SNX5, KCNIP2, NME2, ACVR2A, GCC2, HSF1, BANF2, LRRC37B, IFNAR1, GON4L, ZNF146, IL17C, CNPY1, RAB26, SLC29A1, RHPN2, TFCP2, HSPE1-MOB4, SHISA5, CORO6, CATSPERG,
RCOR3, NME1, USP1, SKA2, INSR, NIF3L1, ACOT7, CPEB4, NFYC, CIAPIN1, TCP11L2, CDC5L, INTS13, ZNF76, PJVK, DYRK4, MBNL1, SRGAP2, ETS2, PXMP4, APBA2, DGLUCY, PPP4R3B, RENBP, FHIP2B,
OGDH, PUS1, TFAP4, CNTROB, CCNT1, ARMH4, XPO6, PDXK, HDDC2, PHC1, TRAPPC9, NUCLEOLIN, SEMA3B, DENND2B, EFHB, CAPN7, CMTM3, ZNF556, CARM1, PLEKHG5, BIVM, ADAMTS10, EML3, NKIRAS2, TRIP4,
CDKN2A, SCRIB, ZNF736, MAEA, ERAP1, NR2C2AP, AHI1, DERPC, FKBP14, SPTSSA, GMFB, C17orf58, SEMA5B, AGPAT1, ROM1, SAXO1, CDKL3, CSDE1, IMP3, RPS6, CCDC22, WBP1, NMU, MPC2, CLASP2,
TFRC, TYRO3, MIB2, CYP2S1, MYLK, SMNDC1, DCTN2, ASH1L, WDR73, WNT3, ACSM5, RMC1, PMS2, TRAPPC1, CDT1, XPO4, EXOC6, CAMKMT, SDR39U1, EFHD1, DAXX, POLR3C, SRSF10, WDR20, DHFR2,
TSC22D1, KIF2A, ANKRD17, ZBED8L, MKLN1, ZNF44, ICA1, TTYH1, CDK1, CDS2, DLGAP4, GNAS, FCHSD2, PSMD9, BRD7, SLC3A2, ABHD2, ICE2, CAND2, KDM4A, HSP90B1, PKIB, ODC1, CELF3, INHA,
FUBP1, NECAB2, MGME1, AP3M2, CELSR2, ATF7, TTC3, DCAF16, CSNK1D, MORN5, TRAJ7, EGLN3, VWA5A, TTC23, PTPN4, FKSG62, GNG8, TICRR, GOLGA1, ARID3C, ZNF680, ASH2L, ZSCAN25, SUSD6, COX7B,
GATAD2A, CARNMT1, TUBGCP5, MECOM, TMC6, ZNF286B, ZNF3, OR51B5, STAP2, SHOX2, GNAL, CLPTM1, MAK16, GFI1B, PCED1A, BTBD10, CMTM4, IKZF5, VILL, C1orf159, FAT1, ANP32E, RBM39, INAFM1, BRF1,
TSPAN32, TSPOAP1, MARK4, HBG2, THAP4, ZNF100, YIPF3, CCAR2, MXI1, THADA, TENT2, ZNF513, RPL17, CLSTN1, TMEM116, TRAPPC2, HDAC5, NAA35, ACCS, HSPBP1, DHX36, CAPN3, NOP14, CREB3L1, BLOC1S2,
ARHGEF1, CDK5RAP2, NPHS1, ZNF212, TGOLN2, CENPT, VPS33A, PES1, NECTIN1, ZCWPW1, TMEM18, DCXR, GYPB, MOV10L1, SLC39A3, RC3H2, FNBP4, CDK12, INKA2, PCLAF, TMCO1, KMT2A, SLC25A33, PTP4A1, UBE2I,
KEAP1, MT-CO1, ZFP91-CNTF, INTS10, UTP3, TSC1, CCDC59, SPRED1, NOL9, USP22, DGKZ, PPAT, CCZ1B, MTF2, ZNF655, EIF3H, MIS18A, CMPK2, PHLDB1, EP400P1, GPATCH3, DHX37, AGRN, GTPBP3, RUVBL2,
MAU2, BABAM1, ARL13B, PUDP, SUPT5H, NDUFA2, TUBA1C, FAM50A, PRPSAP2, CHCHD5, SLC39A11, RPL7A, SH2D3C, OARD1, KAZALD1, RAB30, ZNF274, LTBP4, ZFYVE28, KCNAB2, COTL1, CACNA1A, CCND3, ANKRD49, GRK1,
SMG1, ZBTB22, DRAXIN, TGM2, VAMP2, GP1BB, RXRB, SARS2, HTR5A, KLC3, LRRC28, SOX6, TCF25, ABCB9, LRAT, NPEPL1, RANBP1, NR1D2, TMEM169, ADGRE5, HSPE1, DHRS3, CNOT1, ZCCHC24, TRPM4,
ARHGAP11B, MXD1, ESR2, TMEM37, ARAP3, SMARCD3, RRP15, GABBR2, ELF1, FSD1, MAGEA12, IQCN, PLEKHA8, GEN1, ABCC3, NRL, SCARB1, PHC2, GBA1, GDF11, GET4, CAPN1, SLC27A1, DNAJB2, TYK2,
CLIC4, ZNF263, ADNP, PURB, CLASRP, ITGA2B, PRKRA, MACC1, EIF5, SREBF2, SNX12, RBPJ, NSD2, USP30, STXBP2, GRB10, MAPK14, CXXC1, NDUFV1, MET, EIF4E2, PSMD5, EMD, DYNC2LI1, ARHGDIG,
OPN4, HMOX1, ABLIM3, PIH1D2, ZBTB37, TMEM248, SLC12A2, CASZ1, NELFCD, SLC43A3, GCHFR, CDC42SE1, EXOC1, NEK2, CCDC192, WDR25, OFD1, RAPGEFL1, TMEM9, PAXBP1, GRK6, GPAT4, ACO2, TAS1R1, CD68,
RPS9, CYTH4, SEPTIN5, DMAP1, AXL, SPMIP8, TLE6, FAAP20, NUP62CL, ERGIC2, LRRC46, SOCS1, DRC4, FSIP1, NOS3, GALNT4, BAIAP3, ZNF490, PURG, LRRC8D, CR1L, LMNA, RUNX1T1, ZFAND3, ECE1,
SACK1C, UIMC1, PCBD1, TPP1, ECI1, PRR5, SYNPO, SIN3B, MPV17L2, TIGD4, FOXK2, SH2B3, PECR, RPL10A, ZSCAN18, CLCN2, SYT5, HMGN1, SPN, MDGA1, AGPAT3, STYXL1, RBBP5, CD59, E2F3,
PLCD1, KMT2E, DALRD3, ADGRF2P, LYPD5, FBXO44, CUX1, CSTF3, TJP3, ERCC6L2, VRK2, RIMBP3, PEAK1, CRAT, PLK5, POLR2I, LCNL1, SPTAN1, MYL11, HBE1, CRTC3, MYO9B, ZNF574, FKBP8, KCNH4,
ZNF587, KPNB1, GSTCD, FDXR, RSAD2, SLC15A1, MYO1A, STAT1, ATP6V1H, SLC25A11, DRAP1, TMEM79, PLK1, MED28, RRS1, C6orf120, ACTN4, FCER2, UBE2D3, MT-CO2, S1PR2, ABCC5, BLTP3B, TIGD1, PHF23,
SPIRE2, HSPD1, HERC5, ARHGAP22, ADARB1, E2F1, NSMF, RGS16, GABPB2, RBM17, VPS54, FOXK1, BCL3, BRWD1, TOP3B, SNRPB, COQ9, DBN1, FCHSD1, ZNF138, SLC26A8, RBM26, SYT7, DNAI7, DDX20,
IGSF9B, FMR1, DCAF11, PCSK7, GALM, MTMR4, CHMP1A, SLC41A3, PAAT, TCF4, ARFGEF2, ETFA, ARHGEF17, PSIP1, VARS2, ABCC11, ZNF236, CHTF8, CAD, H3-3A, NDUFAF3, RPL17-C18orf32, SEPTIN7, SDSL, GBE1,
TSPAN1, GEMIN8, MRPL57, HSPG2, CCNI, NSDHL, CREM, ADAT1, ANKRD13D, LIMS1, CCDC12, SLC29A4, CTNNA2, SLX9, PREPL, GSS, ACBD4, KIN, RPS8, RPS20, ZP3, CD226, FBXL5, SEC61B, IK,
MSX1, EPS15L1, UBE2E1, NECAP1, MATR3, METTL25, AMER1, IL6R, GALNT7, CEACAM7, AZGP1, TSC22D4, LEF1, DDB2, TMEM183A, RNF167, BANP, NSUN3, SF3B4, COL5A1, HOMEZ, TCP11, FGFR1OP2, SLC25A28, PIK3AP1,
STK38, ZNF441, SLC38A8, CCNG2, HMGCS1, ATAD3B, FBXO17, RNF145, RPS11, S100PBP, SPPL2A, INTS12, PEX12, RNF115, KCNH2, RPS6KA1, CAMK2N2, IREB2, SLC43A2, LMO2, HIBCH, PRDX1, KDM2A, NCSTN, RBL1,
GSK3B, UBALD2, ITPR1, ZNF48, HOXC6, FAM174C, RFC5, NCOA4, TTI2, TBL1XR1, SPRY3, CYGB, HBD, OR13A1, VWA7, DOLPP1, FGF13, TTC13, NRSN2, PRSS8, DAZAP1, CAND1, MDK, SMG7, ENAH,
ACSL1, GCDH, DDX60L, RAB40B, MTMR8, ASPSCR1, UTP25, STXBP4, ZNF317, APLP2, ASB13, CCDC137, CDC20, TMEM209, TCEA2, NADK2, POC1B, SCGB1A1, AKR1E2, SELENOW, MAPKAPK3, ZZZ3, ANXA2, EMP3, NFKBIE,
PPM1K, RPS6KC1, ACAP3, F12, P4HB, SEC62, NDUFA8, CHD4, SUGP1, TMEM100, MRE11, MLH1, HNRNPH3, ACSL3, GRK4, RUMY2, CLCN3, TBC1D4, KLK10, HSP90AA1, HNRNPH1, CIMIP4, TCP11L1, ANK3, MYO6,
ATPSCKMT, SH3BP5L, CCN1, SLC25A39, GDPD3, COX11, RNPC3, GJC2, C8orf74, SYNCRIP, ARHGEF2, H4C1, LIMS2, CEP89, STK10, SOD2, TTC32, SPATA3, EOLA1, BAHCC1, MBD6, LSM14A, CCZ1, IGHA2, LRSAM1,
PKM, IGF2BP3, USP49, TDH, UTP4, GART, UFSP1, CIB1, ATP6AP1L, FBXL8, ADA, QRICH1, SIL1, ANKRD36B, DDX11, DNHD1, SLC35E2A, NCAPG, CIC, C6orf89, TFAM, CEP350, RPL27A, PRKAB1, PDZK1IP1,
TYMS, MAGOH, HIVEP3, PLXND1, ZNF442, CCDC9, ATF7-NPFF, PRDX6, BRINP2, PLEKHG2, WDR62, MICOS10, RNF223, FGD2, CCT8, MSRB2, MYO18B, ARFIP1, ZNF143, MAD2L2, ANKRD13C-DT, ARV1, WBP4, ZBED11, TNFSF14,
DHRS13, DERL3, ZNF83, SCN1B, HMGB2, AP1G1, ZFP91, INPP5D, FURIN, PNPLA6, NPTN, TLK2, PGP, GDPGP1, RAPGEF1, MAN2A2, DNAJB4, NKAPD1, BAZ2A, NLRC5, ITGAE, DYNLT2B, DCAF4, MYADM, MGRN1,
N4BP1, OXLD1, MED22, TIPIN, DMTF1, DVL1, TSPYL6, SLC25A4, SF1, ZNF428, NECTIN2, EML2, DNAJC16, ELAVL1, CCND2, INO80C, FOXS1, MARCHF6, DCAF6, UACA, RPS7, UCKL1, FEM1C, NOL11, SLC25A6,
CCDC91, PTEN, RAD1, SAMD14, AHCTF1, GCK, NAA38, RPTOR, GPCPD1, ARID4A, YJU2, HOXC5, THAP1, CTSK, LTBP2, TMEM117, ATP1B2, INPP1, PCMTD1, RPS15, ASPHD1, PHF19, SKA3, KCNE3, PLA2G6,
COASY, PIMREG, SLC39A7, SMG6, TEDC1, BRSK1, PNCK, XPC, PHF5A, CAMTA1, GIPC2, RMP64, UCP2, USP27X, TRAPPC2B, ZNF292, NFIX, KMT2C, TMEM101, DDR1, PPP2R5C, SLC15A3, SMARCD2, MARCHF2, ZBED5,
MPND, PRKCSH, HMGN4, IMPA1, VDAC3, ALDH9A1, HIF1A, RAC1, MICALL2, ZC3H12A, ADO, C1orf105, RNFT2, C5orf34, POP1, SUB1, MBTPS1, ITGA3, SLC4A2, TBC1D10B, TAL1, FAAP24, HMG20A, POLR1C, DNTTIP1,
FHIT, ALKBH7, RABAC1, ATL2, AKNA, SLC16A9, PAICS, COL4A2, SHPRH, PSMC5, TRIM41, PTTG1IP, HSP90AB1, ZNF609, PDE4A, RUSC1, FAM135A, XPO1, PIP4P2, PAPLN, GSTA4, ZNF101, AKAP11, ATF7IP, EBAG9,
CYBRD1, MED1, CCNC, EPM2AIP1, CTCFL, ACHE, MRC2, RUMY1, MT-CYB, GTF3C1, ZNF565, ACBD5, ZNF136, TATDN3, NIPSNAP2, FSCN2, ARRDC3, RABGAP1L, B4GALT2, ZNF254, OBSL1, ZNF346, CNGB1, DNM1, CSRNP2,
POU3F2, MEMO1, PRKAR1A, SIPA1L1, ZKSCAN2, SMG5, PI4KB, CORO1C, TDRKH, MAGED2, PPCDC, ATXN7L2, SYN3, LRFN4, RAP2C, H2BC15, HOXC9, MAP3K7, FKBP4, MAN2C1, TIMM17A, SLC15A4, ARID1A, SUSD3, LMTK3,
DUSP10, SRRT, DPP9, CLEC16A, MYH11, MMS22L, PTPA, SCNN1B, AURKAIP1, CSAG1, RNF214, C11orf68, RPL12, SCIN, ENOX2, TRPV3, RPS12, ATG4B, ELOVL1, MICOS10-NBL1, WDR64, EIF2AK3, RBM47, LPXN, EPS8L1,
GORASP2, GYPE, NUP155, ANKFY1, LRP3, SLC67A1, FAR1, HPCAL1, GCNA, VAC14, TMEM156, PAXX, PPP1R9B, HASPIN, BCAP29, CHAF1A, BAIAP2, CFAP251, EIF4A3, H1-2, TMCO4, RIMBP3B, IL4R, SCAMP5, ALG2,
CDH15, CCDC159, ERICH6, CCT5, CELF4, ZNF286A, CDK2AP2, FAM234A, LIN28B, MEF2A, ZNF45, MFAP4, FGF1, ANKRD13C, DCP1A, SARAF, JOSD2, HMGN2, SLC35E1, LTV1, AGBL3, HDAC8, NME4, SPC24, INTS9,
PPIL3, PARP12, CLPTM1L, ATOX1, DGUOK, CLIC2, STK16, GPR17, PTPN7, EIF4G1, NUDT16, SACK1F, TCN2, ETF1, PA2G4, SLC35E4, RIDA, GLB1L, P3H3, RPS2, WNT10A, NLRP7, PGA3, MELTF, SLC13A3,
DENR, ICMT, CBY2, PACS2, ERRFI1, CLK3, COPZ1, MGAT1, NLRP1, PRR11, FTSJ3, YARS1, RPS19, OGA, BRIX1, NSL1, NCOR2, UPF3A, LETM1, TUFT1, CHID1, RPS18, PPP6R1, IRF9, TBC1D5,
CCDC144A, ZNF582, ASXL1, CETN2, TBCB, ZNF844, SEC63, WRAP53, ANKS6, DIXDC1, NFYA, ZFP36L1, PCNA, CMIP, DNAAF6, ZMIZ1, AQP1, LPAR5, LRP2, WDR27, SHLD2, HSPBAP1, RGS9, BCAR3, CHLSN,
SECISBP2L, APLP1, DNAJC6, UHRF2, LUC7L2, WDR74, C1orf54, CYP4Z1, SHOC2, BMAL1, OSER1, DNAJB11, SRGAP2C, BZW1, RAB5B, BTN2A2, PSMB6, POLR2H, PHYH, ZBTB35, SPATA33, ANO8, ACADSB, RPA3, HUWE1,
NRBF2, ZNF202, RARG, USP54, TANK, GNG4, RGR, LSM10, RBPJL, SF3A3, CHMP4C, TAB3, ADGRB2, RRAGA, PUF60, ZNF77, HERC2, UBE2Z, TARDBP, ZFP64, KIAA2013, VMP1, DYNC2I2, PLSCR3, TAOK1,
STRIP1, TBCCD1, MDH2, ZNF626, MAD1L1, GAA, STAT6, ATP5F1C, DBR1, PIP4P1, DNPEP, TMEM204, PIP5K1C, GDF15, UBTF, CRKL, WSB1, TLCD1, ARF3, RCAN1, DLL4, CD34, KLHDC9, CYB5D1, DRG2,
UPP1, WFDC3, GSDMD, CNN2, CIMIP5, SLC49A3, TRIM56, SPRR2D, SRCAP, ZNF280B, UQCRB, MAP2K2, SLC16A6, SRP19, ATP5MC1, COG5, DNMT1, KRT8
